WP_PI3K_AKT_MTOR_VITAMIN_D3_SIGNALING
Homo sapiens, MSigDB 2026.2.Hs, WikiPathways

PI3K AKT mTOR vitamin D3 signaling

Exact source: WP4141

Members (22):
SLC2A3, VDR, CYP24A1, IL12A, GSK3B, TSC1, RELA, PIK3CA, RXRA, PDHA1, HK3, CD80, PFKFB4, TSC2, AKT1, HLA-DRA, MTOR, IL10, CD86, PRKAA2, LDHA, MYC
